# Proximal Spinal Muscular Atrophy

Organism: Homo sapiens
Source: Harmonizome dataset DisGeNET Gene-Disease Associations
Set type: disease
Association: gene-disease associations curated from genetic association studies
Measurement: genetic association by data aggregation from genome-wide association and other genetic association studies

Genes (10):
SNRPN, SMN2, APOE, BICD2, LMNA, STMN1, SETX, MAP1B, SMN1, SNURF

Link: https://www.disgenet.org/browser/0/1/0/C4024957
